Relations of Homo sapiens RTP4 in curated interaction databases, through Pathway Commons

RTP4 interacts with DERL3 (IntAct/BioGRID) [PMID 32296183]; DYNC1H1 (IntAct) [PMID 32814053]; NRM (IntAct) [PMID 32296183]; OPRM1 (IntAct/BioGRID) [PMID 28298427]; REEP4 (IntAct/BioGRID) [PMID 32296183]; RNF41 (BioGRID) [PMID 33961781]; SDHA (BioGRID) [PMID 33961781]; SDHB (BioGRID) [PMID 33961781]; TAS2R10 (IntAct/BioGRID) [PMID 32296183]; TMEM245 (BioGRID) [PMID 33961781]; TRARG1 (BioGRID) [PMID 32296183].